Regulator: mmu-miR-322-3p
Species: Mus musculus
Database: RegNetwork

Targets (125):
- Tomm40 (translocase of outer mitochondrial membrane 40)
- Eif5b (eukaryotic translation initiation factor 5B)
- Mycn (Mycn proto-oncogene, bHLH transcription factor)
- Ehmt1 (euchromatic histone methyltransferase 1)
- Dcx (doublecortin)
- Slc37a3 (solute carrier family 37 (glycerol-3-phosphate transporter), member 3)
- Nherf2 (NHERF family PDZ scaffold protein 2)
- Tpp2 (tripeptidyl peptidase II)
- Elavl4 (ELAV like RNA binding protein 4)
- Cyrib (CYFIP related Rac1 interactor B)
- Cnnm2 (cyclin M2)
- Pdpk1 (3-phosphoinositide dependent protein kinase 1)
- Bmi1 (Bmi1 proto-oncogene, polycomb ring finger)
- Rwdd3 (RWD domain containing 3)
- Eif4g2 (eukaryotic translation initiation factor 4, gamma 2)
- Arl2 (ADP-ribosylation factor-like 2)
- Rorb (RAR-related orphan receptor beta)
- Elavl2 (ELAV like RNA binding protein 2)
- Vdac3 (voltage-dependent anion channel 3)
- Cpeb2 (cytoplasmic polyadenylation element binding protein 2)
- Fam76b (family with sequence similarity 76, member B)
- Nedd4l (neural precursor cell expressed, developmentally down-regulated gene 4-like)
- Tnrc6a (trinucleotide repeat containing 6a)
- Srpra (signal recognition particle receptor alpha)
- Kif1b (kinesin family member 1B)
- Sp3 (trans-acting transcription factor 3)
- Sfswap (splicing factor SWAP)
- Tmed2 (transmembrane p24 trafficking protein 2)
- Hif1a (hypoxia inducible factor 1, alpha subunit)
- Mindy2 (MINDY lysine 48 deubiquitinase 2)
- Tob1 (transducer of ErbB-2.1)
- Nfkbiz (nuclear factor of kappa light polypeptide gene enhancer in B cells inhibitor, zeta)
- Naa30 (N(alpha)-acetyltransferase 30, NatC catalytic subunit)
- Cdc25a (cell division cycle 25A)
- Slc25a36 (solute carrier family 25, member 36)
- Bbs5 (Bardet-Biedl syndrome 5)
- Igdcc4 (immunoglobulin superfamily, DCC subclass, member 4)
- Thoc2 (THO complex 2)
- Akt3 (Akt serine/threonine kinase 3)
- Tmtc3 (transmembrane and tetratricopeptide repeat containing 3)
- Khsrp (KH-type splicing regulatory protein)
- Sestd1 (SEC14 and spectrin domains 1)
- Agfg2 (ArfGAP with FG repeats 2)
- Kitl (kit ligand)
- Spag9 (sperm associated antigen 9)
- Ppp1r12a (protein phosphatase 1, regulatory subunit 12A)
- Otud7b (OTU domain containing 7B)
- Cul5 (cullin 5)
- Mettl9 (methyltransferase like 9)
- Neo1 (neogenin)
- Map2 (microtubule-associated protein 2)
- Dipk2a (divergent protein kinase domain 2A)
- Gxylt1 (glucoside xylosyltransferase 1)
- Dennd5a (DENN domain containing 5A)
- Cpeb3 (cytoplasmic polyadenylation element binding protein 3)
- Rbm4b (RNA binding motif protein 4B)
- Negr1 (neuronal growth regulator 1)
- Taok1 (TAO kinase 1)
- Dspp (dentin sialophosphoprotein)
- Lin28b (lin-28 homolog B)
- Gria2 (glutamate receptor, ionotropic, AMPA2 (alpha 2))
- Fst (follistatin)
- Ptpre (protein tyrosine phosphatase receptor type E)
- Rragd (Ras-related GTP binding D)
- Mecp2 (methyl CpG binding protein 2)
- Lsm14b (LSM family member 14B)
- Rc3h2 (ring finger and CCCH-type zinc finger domains 2)
- Pafah1b1 (platelet-activating factor acetylhydrolase, isoform 1b, subunit 1)
- Sptbn1 (spectrin beta, non-erythrocytic 1)
- Tanc2 (tetratricopeptide repeat, ankyrin repeat and coiled-coil containing 2)
- Tcf4 (transcription factor 4)
- Arpp21 (cyclic AMP-regulated phosphoprotein, 21)
- Adgrb3 (adhesion G protein-coupled receptor B3)
- Rab11fip5 (RAB11 family interacting protein 5 (class I))
- Asph (aspartate-beta-hydroxylase)
- Etd (embryonic testis differentiation)
- Cecr2 (CECR2, histone acetyl-lysine reader)
- Tfap2a (transcription factor AP-2, alpha)
- Nap1l3 (nucleosome assembly protein 1-like 3)
- Gpm6b (glycoprotein m6b)
- Unc5c (unc-5 netrin receptor C)
- Zfp608 (zinc finger protein 608)
- Rab14 (RAB14, member RAS oncogene family)
- Vps26b (VPS26 retromer complex component B)
- Ankrd34b (ankyrin repeat domain 34B)
- Coxfa4 (cytochrome c oxidase associated subunit FA4)
- Pdp1 (pyruvate dehydrogenase phosphatase catalytic subunit 1)
- Samd4 (sterile alpha motif domain containing 4)
- Runx2 (runt related transcription factor 2)
- Tshz3 (teashirt zinc finger family member 3)
- Cald1 (caldesmon 1)
- Usp16 (ubiquitin specific peptidase 16)
- Tank (TRAF family member-associated Nf-kappa B activator)
- Pik3ca (phosphatidylinositol-4,5-bisphosphate 3-kinase catalytic subunit alpha)
- Tasor (transcription activation suppressor)
- Phip (pleckstrin homology domain interacting protein)
- Hnrnpdl (heterogeneous nuclear ribonucleoprotein D-like)
- Nbea (neurobeachin)
- Arhgef26 (Rho guanine nucleotide exchange factor 26)
- Arid1b (AT-rich interaction domain 1B)
- Tsc22d2 (TSC22 domain family, member 2)
- Cul4a (cullin 4A)
- Htra1 (HtrA serine peptidase 1)
- Guf1 (GUF1 homolog, GTPase)
- Slc16a13 (solute carrier family 16 (monocarboxylic acid transporters), member 13)
- Atxn3 (ataxin 3)
- Btbd3 (BTB domain containing 3)
- Tent2 (terminal nucleotidyltransferase 2)
- Kpna3 (karyopherin subunit alpha 3)
- Usp48 (ubiquitin specific peptidase 48)
- Naa38 (N(alpha)-acetyltransferase 38, NatC auxiliary subunit)
- Vbp1 (von Hippel-Lindau binding protein 1)
- Fgf20 (fibroblast growth factor 20)
- Fzd5 (frizzled class receptor 5)
- Pfdn4 (prefoldin 4)
- Nfat5 (nuclear factor of activated T cells 5)
- Kcnq5 (potassium voltage-gated channel, subfamily Q, member 5)
- Egln3 (egl-9 family hypoxia-inducible factor 3)
- Scamp1 (secretory carrier membrane protein 1)
- Tnrc6b (trinucleotide repeat containing 6b)
- Kras (Kras proto-oncogene, GTPase)
- Ift70a1 (intraflagellar transport 70A1)
- Arhgap17 (Rho GTPase activating protein 17)
- Zfp207 (zinc finger protein 207)
- Fyn (Fyn proto-oncogene, Src family tyrosine kinase)
